# ICD10:L23

Organism: Homo sapiens
Source: DISEASES (Jensen lab), knowledge channel; confidence from 1 to 5

Genes annotated directly (2):
- FLG (filaggrin): confidence 5, MedlinePlus
- CARD11 (caspase recruitment domain family member 11): confidence 5, MedlinePlus
